# BAG5

Organism: Homo sapiens
Source: Harmonizome dataset MSigDB Cancer Gene Co-expression Modules
Set type: co-expressed gene
Association: gene-gene associations by co-expression of genes across collections of microarray samples
Measurement: gene expression by microarray or RNA-seq

BCL2-associated athanogene 5. The protein encoded by this gene is a member of the BAG1-related protein family. BAG1 is an anti-apoptotic protein that functions through interactions with a variety of cell apoptosis and growth related proteins including BCL-2, Raf-protein kinase, steroid hormone receptors, growth factor receptors and members of the heat shock protein 70 kDa family. This protein contains a BAG domain near the C-terminus, which could bind and inhibit the chaperone activity of Hsc70/Hsp70. Three transcript variants encoding two different isoforms have been found for this gene. [provided by RefSeq, Jul 2008] (NCBI Entrez Gene Database, 9529)

Genes (92):
TOP1P2 FN3KRP CNBP HNRNPUL1 NBAS PUF60 IST1 COPS5 ACTR10 MAEA DNPEP SETD3 PDCD6 LTAP1 PSMD7 CANX PPP1R7 VPS52 ZNF644 GPR153 SKP1 ARFGAP2 TMEM50B MPC1 IK
URM1 EBAG9 RAB5A FAM120A COX4I1 BUD31 KIAA1191 TUG1 TBCB JKAMP RAB11A AP2M1 BAG5 XIAP VCP SP3 UBE2K YTHDF3 KARS1 SRP9 FAM168B UBA1 RPL36AL JTB HECTD1
SYNCRIP APMAP UBQLN2 ENSA SUMO1 RMDN3 RAB14 USP33 NAPG LOC652276 SAP130 TAB2 ELP1 GMFB PSMC1 G3BP2 MED23 COIL DYNC1I2 EEF1D MYL12B SYPL1 STARD7 TIAL1 MBD4
ADAR TMED2 FBXO9 YWHAB SACM1L NEDD8 SPTLC1 PRMT1 ATP6V1G1 BANF1 COX7A2L PSMC2 KLHDC2 PRRC2C PSMB4 CTCF RAD23B

Link: http://www.broadinstitute.org/gsea/msigdb/cards/MORF_BAG5
